Set: TRYPAN BLUE TTD 00011589
Species: Homo sapiens
Database: Enrichr library DSigDB
Set type: genes related to a drug: targets, kinase assay hits, perturbation signatures and literature links
Resource: http://tanlab.ucdenver.edu/DSigDB/DSigDBv1.0/

Genes (22):
- PPP1CA (protein phosphatase 1 catalytic subunit alpha)
- MDM4 (MDM4 regulator of p53)
- GRK2 (G protein-coupled receptor kinase 2)
- APAF1 (apoptotic peptidase activating factor 1)
- ATAD5 (ATPase family AAA domain containing 5)
- MDM2 (MDM2 proto-oncogene)
- L3MBTL1 (L3MBTL histone methyl-lysine binding protein 1)
- BAZ2B (bromodomain adjacent to zinc finger domain 2B)
- SENP8 (SUMO peptidase family member, NEDD8 specific)
- KAT2A (lysine acetyltransferase 2A)
- APLNR (apelin receptor)
- MCL1 (MCL1 apoptosis regulator, BCL2 family member)
- USP2 (ubiquitin specific peptidase 2)
- PLA2G7 (phospholipase A2 group VII)
- STK33 (serine/threonine kinase 33)
- KMT2A (lysine methyltransferase 2A)
- HTT (huntingtin)
- BCL2L1 (BCL2 like 1)
- PPP5C (protein phosphatase 5 catalytic subunit)
- PTPN1 (protein tyrosine phosphatase non-receptor type 1)
- HCRTR1 (hypocretin receptor 1)
- TSHR (thyroid stimulating hormone receptor)
